Organism: Rattus norvegicus
Source: Gene Ontology annotations
Aspect: biological process
Evidence codes: ISO sequence orthology

Genes annotated directly (1):
- Ovol1 (ovo like transcriptional repressor 1): acts upstream of or within, ISO

Further genes annotated to more specific terms (6):
- Pdik1l (PDLIM1 interacting kinase 1 like)
- Chfr (checkpoint with forkhead and ring finger domains)
- Mos (MOS proto-oncogene, serine/threonine kinase)
- Stk35 (serine/threonine kinase 35)
- Ttk (Ttk protein kinase)
- Pkmyt1 (protein kinase, membrane associated tyrosine/threonine 1)

GO term: negative regulation of meiotic cell cycle phase transition
Any process that stops, prevents or reduces the frequency, rate or extent of meiotic cell cycle phase transition.
Identifier: GO:1901994
Synonyms: down regulation of meiotic cell cycle phase transition; down-regulation of meiotic cell cycle phase transition; downregulation of meiotic cell cycle phase transition
Parent terms: is a negative regulation of meiotic cell cycle; is a negative regulation of cell cycle phase transition; is a regulation of meiotic cell cycle phase transition
Regulates: negatively regulates meiotic cell cycle phase transition
Child terms with annotated genes: negative regulation of G2/MI transition of meiotic cell cycle (3); negative regulation of metaphase/anaphase transition of meiotic cell cycle (3)
